microRNA set: Egr1
Species: Mus musculus
Database: miEAA, miRTarBase mature

microRNAs (4):
- mmu-miR-181a-5p
- mmu-miR-26a-5p
- mmu-miR-7578
- mmu-miR-9-5p
